Organism: Mus musculus
Source: miEAA, miRPathDB GO Biological process mature

microRNAs (1):
mmu-miR-3058-5p

microRNA set: negative regulation of cell projection organization
